rno-miR-128-1-5p
Rattus norvegicus, miRDB v6.0

Method: targets predicted by MirTarget, scored from 50 to 100; a score above 80 is most likely real

Predicted targets, score 80 to 90 (8):
Csk, Slc39a1, Iqsec2, Rab6b, Sirpa, Chmp7, Tgfb3, Naa11
